# pentoxifylline

Organism: Homo sapiens
Source: DSigDB
Evidence: approved drug, PubChem bioassay activity

Targets (29):
- ABCB1 (ATP binding cassette subfamily B member 1)
- ACHE (acetylcholinesterase (Yt blood group)): IC50 6.6 uM
- ADORA2A (adenosine A2a receptor)
- ADORA2B (adenosine A2b receptor)
- CYP1A2 (cytochrome P450 family 1 subfamily A member 2)
- CYP2C9 (cytochrome P450 family 2 subfamily C member 9)
- PDE10A (phosphodiesterase 10A)
- PDE1A (phosphodiesterase 1A)
- PDE1B (phosphodiesterase 1B)
- PDE1C (phosphodiesterase 1C)
- PDE2A (phosphodiesterase 2A)
- PDE3A (phosphodiesterase 3A)
- PDE3B (phosphodiesterase 3B)
- PDE4A (phosphodiesterase 4A)
- PDE4B (phosphodiesterase 4B)
- PDE4C (phosphodiesterase 4C)
- PDE4D (phosphodiesterase 4D)
- PDE5A (phosphodiesterase 5A)
- PDE6A (phosphodiesterase 6A)
- PDE6B (phosphodiesterase 6B)
- PDE6C (phosphodiesterase 6C)
- PDE6D (phosphodiesterase 6D)
- PDE6G (phosphodiesterase 6G)
- PDE6H (phosphodiesterase 6H)
- PDE7A (phosphodiesterase 7A)
- PDE7B (phosphodiesterase 7B)
- PDE8A (phosphodiesterase 8A)
- PDE8B (phosphodiesterase 8B)
- PDE9A (phosphodiesterase 9A)
